Organism: Rattus norvegicus
Source: PathWhiz, Enrichment Map gene sets
Note: members projected from human orthologs

Genes (7):
Hrh1, Gnaq, Prkcb, Gnb1, Nfkb1, Itpr1, Plcb1

Pathway: Ketotifen H1-Antihistamine Action
Identifier: PW060812
